spermatid
Danio rerio, ZFIN single-gene phenotypes, by affected structure or process

A male germ cell that develops from the haploid secondary spermatocytes. Without further division, spermatids undergo structural changes and give rise to spermatozoa.

Identifier: ZFA:0005769
Parent terms: is a anatomical entity; is a germ line cell; part of testis
Aspect: zebrafish anatomy

Genes whose perturbation gives this phenotype (9):
- amh (anti-Mullerian hormone): (decreased amount) amh<ihb397/ihb397> (AB) ZDB-PUB-170913-7; (decreased amount) amh<ihb398/ihb398> (AB) ZDB-PUB-170913-7
- atm (ATM serine/threonine kinase): (decreased amount) atm<zf3863/zf3863> (TU) ZDB-PUB-220226-4
- cyp11a1.2 (cytochrome P450 family 11 subfamily A member 1, tandem duplicate 2): (decreased amount) cyp11a1.2<ihb317/ihb317> (AB) ZDB-PUB-211222-9
- dmrt1 (doublesex and mab-3 related transcription factor 1): (decreased amount) dmrt1<ihb399/ihb399> (AB) ZDB-PUB-170913-7; (decreased amount) dmrt1<ihb400/ihb400> (AB) ZDB-PUB-170913-7
- e2f5 (E2F transcription factor 5): (decreased amount) e2f5<ouc2021/ouc2021> ZDB-PUB-200403-138; (decreased amount) e2f5<ouc2020/ouc2020> ZDB-PUB-200403-138; (decreased amount) e2f5<ouc2019/ouc2019> ZDB-PUB-200403-138
- insl3 (insulin like 3): (apoptotic) insl3<uua1/uua1> ZDB-PUB-210217-6; (decreased amount) insl3<uua1/uua1> ZDB-PUB-210217-6
- prmt5 (protein arginine methyltransferase 5): (absent) prmt5<ihb1994/ihb1994> (AB) ZDB-PUB-190920-3
- rbm46 (RNA binding motif protein 46): (absent) rbm46<zf3601/zf3601> ZDB-PUB-210202-22
- vip (vasoactive intestinal peptide): (decreased amount) vip<zf3996/zf3996> (TU) ZDB-PUB-240711-5
